Organism: Homo sapiens
Source: miEAA, miRPathDB GO Molecular function mature

microRNAs (1):
- hsa-miR-589-5p

microRNA set: oxidoreductase activity acting on single donors with incorporation of molecular oxygen
